Relations of Homo sapiens FOS in MSigDB transcription factor motif sets, through Pathway Commons

FOS has its expression controlled by ATF1; ATF2; ATF3; ATF4; CEBPD; CREB1 [PMID 15466214]; ELK1 [PMID 1310326, 7588619, 7889942, 8007980, 8262053, 8386592 and 9 more]; FOXF2; HNF1A; HSF1; HSF2; IRF7; JUN [PMID 2115122, 2122257, 2498806, 2839774]; LEF1; MAZ; MEF2A; MEIS1; MYOD1; NRF1; PAX2; POU2F1; POU3F2; SPZ1; SRF [PMID 1310326, 7588619, 7600583, 7889942, 8007980, 8262053 and 15 more]; STAT5A [PMID 9680354].
FOS has its expression controlled by STAT5B [PMID 9680354]; TBP; TCF3; VDR; YY1; ZEB1.